Organism: Drosophila melanogaster
Source: Alliance of Genome Resources disease annotations
Evidence codes: IEA electronic annotation

Associated genes (3):
- bnl (branchless): implicated via orthology, IEA based on Fgf10 (Mmu)
- btl (breathless): implicated via orthology, IEA based on FGFR2 (Hsa)
- htl (heartless): implicated via orthology, IEA based on FGFR2 (Hsa)

Disease: lacrimoauriculodentodigital syndrome 1
A syndrome that has material basis in heterozygous mutation in the tyrosine kinase domain of the FGFR2 gene on chromosome 10q26 and that is characterized by autosomal dominant inheritance of abnormalities affecting the lacrimal and salivary glands and ducts, ears, teeth and fingers and toes.
Identifier: DOID:0050331
Synonyms: Lacrimo-auriculo-dento-digital syndrome 1; LADD1; LADD Syndrome 1
Parent terms: is a autosomal dominant disease; is a LADD syndrome
